Kinase: DAPK3 (death associated protein kinase 3)
Organism: Homo sapiens
Source: KEA3, PhosD.All library
Content: substrates predicted by PhosD

Predicted substrates (31):
AURKB AURKC CDC42BPA CDK2 CENPA CHEK2 DAPK1 DAPK3 DYRK1A H2AC20 H2AC4 H2AX H2AZ1 H2BC26 H2BC3 H3C1 H4C16 LRRK2 MACROH2A1 MET MYL12B PAK1 PRKAA1 PRKCA PRKCB
PRKCZ PRKDC RPS6KA3 RPS6KA5 STAT3 TSSK6
